Organism: Caenorhabditis elegans
Source: WormEnrichr library GO Biological Process AutoRIF Predicted zscore
Set type: genes predicted for the term from their co-expression with genes already linked to it

Genes (200):
mgl-2, plx-1, kcc-2, sek-1, pad-1, phkb-1, azin-1, unc-16, aakg-4, unc-26, gcy-28, aakg-1, frl-1, unc-73, tex-2, fnip-2, egl-8, tps-1, lin-14, acs-17, rsks-1, C34B4.2, rle-1, cebp-1, nhr-274,
K05F1.6, miz-1, nhr-88, tom-1, C34F6.10, scpl-1, chc-1, zip-1, adm-2, olrn-1, bam-2, ippk-1, lat-1, tat-5, mig-38, daf-8, rab-11.1, lin-23, clp-4, dlk-1, mpz-1, hda-4, Y50D7A.8, ptp-3, zfp-1,
nhr-173, pef-1, pkc-1, ego-2, lin-45, hlh-30, saeg-1, pld-1, vhp-1, T04C9.1, F59E12.6, pcf-11, F21D12.3, daf-5, dnbp-1, lin-59, rbc-2, pifk-1A, W09D10.4, rpm-1, let-526, spv-1, epg-5, B0546.3, unc-34,
dkf-2, par-1, pod-2, gid-2, frm-7, klp-4, egl-4, jph-1, K02A6.3, tpa-1, gem-1, hif-1, skn-1, unc-103, pitp-1, ipla-2, scpr-1, bris-1, Y43F8C.3, mca-3, ckr-2, mef-2, rhgf-3, unk-1, crh-1,
hpo-11, unc-13, F32B5.6, lst-6, mtm-10, aex-3, crim-1, M02E1.1, daf-16, hlh-11, T28B11.1, R04E5.8, vps-54, pac-1, cest-26, let-23, ncr-1, fbxl-1, lpin-1, csnk-1, F46G10.2, pitr-1, hipr-1, cdap-2, egl-10,
rskn-2, unc-94, Y54G2A.26, T12A7.2, W06H8.6, rme-8, sma-9, nhr-5, atf-7, ced-1, acy-4, nhl-2, egl-27, larp-1, cyld-1, rbc-1, gpcp-1, egl-19, lip-1, daf-2, frm-1, spsb-1, scav-2, rin-1, swt-1,
tax-6, sma-10, Y54G2A.11, unc-53, pgp-11, tub-2, ccch-1, ppm-2, hum-1, dip-2, ptc-1, smp-1, ist-1, pis-1, rabx-5, F07C6.4, pdzd-8, nxf-1, F26F12.3, nhx-4, C44H9.5, T01E8.1, let-765, max-2, Y71G10AR.4,
nep-26, camt-1, pde-2, hecd-1, egl-44, mnk-1, vab-1, spl-3, wdfy-3, tbc-14, nkb-1, eat-6, plc-1, ptpn-22, daf-4, F28C1.3, ZC443.3, Y17G7B.21, ubc-8, ztf-17, K10C3.4, lin-41, M01B12.4, unc-11, akap-1

Gene list: positive regulation of hydrolase activity (GO:0051345)
